# METIZOLINE

Organism: Homo sapiens
Source: DGIdb

Targets (4):
- CYP1A2 (cytochrome P450 family 1 subfamily A member 2): DTC
- DRD1 (dopamine receptor D1): DTC
- EHMT2 (euchromatic histone lysine methyltransferase 2): DTC
- HSD17B10 (hydroxysteroid 17-beta dehydrogenase 10): DTC
